# proepicardium cell migration involved in pericardium morphogenesis

Organism: Gallus gallus
Source: Gene Ontology annotations
Aspect: biological process
Evidence codes: IEA electronic annotation; ISS sequence or structural similarity

The coordinated movement of a mesenchymal proepicardial cell to the surface of the developing heart.

Genes annotated directly (1):
- FLRT3 (fibronectin leucine rich transmembrane protein 3): involved in, ISS; IEA

Identifier: GO:0003345
Parent terms: is a cell migration involved in heart development; part of pericardium morphogenesis
